Organism: Homo sapiens
Source: ChEA3 tissue library, brain
Content: genes co-expressed with the factor in samples of this tissue

Co-expressed genes (300):
MYLK3, CYSLTR1, KLRD1, TMEM212, HTN1, ZC3H11D, KYNU, TCAF2, TOGARAM2, ZNF471, PARP15, IKZF3, CFAP69, CYP3A5, KCNE4, REXO1L1P, ASB3, RDH16, FRK, ARHGAP15, ADAMTSL3, WDPCP, SULT1B1, TNFRSF9, SHISA9,
FAM228B, GALR1, FAM241A, TIGD1, ASTN2, RP11-749H20.3, MORC4, AP002962.1, RPAP2, POLR2J3, FSIP2, SLFN12L, MIPOL1, HNRNPA1P54, XAF1, RASEF, RP11-286N22.8, WTIP, RP11-153M7.3, TRAPPC3L, ACOT11, CCDC125, CCDC122, HELB, NOPCHAP1,
ZNF26, ADAM32, KCNK6, REL, GADL1, ANKRD36C, HLA-DQA1, CLN5, ODF2L, F2RL3, RP11-307A17.2, AKR1B15, SFT2D2, TMEM45A, DELEC1, RP11-536C10.3, ATP9B, SPN, CFLAR, SPATA6L, FBXO15, KIR3DX1, ACSM2A, ALPK1, FCRL5,
NIBAN3, BLOC1S6, POTEC, TBC1D8B, AGO3, RP1-76C18.1, EYS, ABCA9, TPH2, HTN3, PCDHA4, TMEM182, RP5-1000K24.2, LDHAL6CP, SPTLC3, OPHN1, PDE6A, RGPD5, INTU, C4BPB, CFAP54, ABCA6, CTCFL, AL023806.1, PKD1L2,
EPPIN, ZNF562, CSPG4P12, CCDC30, TNRC6B, CA5A, TRIM72, CHST12, KPNA5, ADGRF1, RP11-455G16.1, ZBTB8B, AC008072.1, C4orf36, KIAA1328, UGT1A1, ZNF793, EFCAB3, NEDD4, OPRD1, CCDC169, RP11-124L9.2, ORC4, ANKLE1, LINC02898,
OLA1P3, LCLAT1, CSPP1, MPV17L, ERVW-1, CTD-2554C21.2, RP11-10O17.1, KLHL33, ABCC9, CYB5R5, GBP4, ANKRD36, SACK1F, SLC5A1, ATP10B, PLEKHA5, TCF23, ZC3H12D, MRPL42, RP11-484L7.2, NPAP1, ZNF121, ZSCAN30, NXNL2, PGBD4,
RP11-526A4.1, NUGGC, HTRA4, RPS6KA5, PUS7L, MDM4, STK3, BAZ2B, USHBP1, DYNAP, HSD17B2, LRRC74B, HCAR1, ANKRD36B, SERPINA10, DAAM1, TMEM236, CPN2, SHISAL2A, OPRM1, IYD, TRA2A, ANKRD36BP2, PGM5P2, RP11-646I6.3,
SRGAP1, ZNF292, SLC22A25, C5AR2, SPINK9, CFAP221, EFHC1, KLF8, GSTO2, RAB33B, SLC25A45, CNKSR3, CRLF3, MAB21L3, SLC9A4, C2orf81, SEC14L6, ATXN3, TPTEP1, RNF125, CATSPERB, TBC1D32, POU2AF1, SHPRH, TECRL,
ZNF382, BMS1P1, SLC35A3, POU5F2, B4GALNT2, RBM25, RP11-386I23.1, RP11-453N18.1, ZNF774, ZNF519, CA5B, ZNF37A, ADH4, PTBP2, L2HGDH, GLB1L3, AMD1P4, MTO1, MYOM3, CFAP107, CLEC4E, RP11-568K15.1, PTPN7, CRX, THUMPD1,
FBXO48, PNISR, TLCD2, CCDC144A, SH2D3A, MCOLN3, RAD52, NANOG, ACSM2B, NPFFR1, CCDC90B, ZNF333, C2CD3, EIF4E, ZNF37BP, TEX35, ABO, SLC14A2, HLA-V, GGT6, SOD2, ANKRD20A19P, CNOT9, SLC30A2, CASP10,
MEIOC, RP11-15G8.1, ACKR2, ZNF829, CTC-359D24.3, ZNF670-ZNF695, NLRP12, CCL28, ZNF638, GABPB2, RBM28, CTC-281F24.3, SIGLEC10, MORN3, TOR1AIP2, ZNF66, ZNF814, SREK1, ZFP14, ADGRE2, FER1L5, CLN3, CROCCP3, C6orf132, ZNF490,
SCART1, SCIN, NOS1, NCMAP, HERC2P5, TEX9, PCDHGA8, UGGT2, MLLT3, ANKRD26, SLC25A16, CENPC, RP11-153I24.5, PCDHA9, KCNMB1, PAN3, PPIP5K2, MGAT4C, ARID4A, AC008565.1, ZNF556, HERC2P8, ANKRD10, C8orf34, TSLIG3C

Transcription factor: ZNF891 (zinc finger protein 891)
